GO term: mechanosensitive monoatomic ion channel activity
Species: Arabidopsis thaliana
Database: Gene Ontology annotations
Description: Enables the transmembrane transfer of an monoatomic ion by a channel that opens in response to a mechanical stress.
Identifier: GO:0008381
Synonyms: mechanically gated channel activity; mechanically-gated channel activity; mechanically-gated ion channel activity
Parent terms: is a monoatomic ion channel activity; is a gated channel activity
Aspect: molecular function
Evidence codes: IBA biological aspect of ancestor; IDA direct assay; IEA electronic annotation; IMP mutant phenotype

Genes annotated directly (11):
- AT1G32090 (early-responsive to dehydration stress protein (ERD4)): enables, IDA PMID:30382938
- AT2G17010 (Mechanosensitive ion channel family protein): enables, IDA PMID:26494758; IBA; IEA
- AT2G48060 (piezo-type mechanosensitive ion channel component): enables, IEA
- AT4G00234 (mechanosensitive ion channel-like protein): enables, IBA
- AT4G00290 (Mechanosensitive ion channel protein): enables, IDA PMID:27505616; IBA
- AT4G04340 (ERD (early-responsive to dehydration stress) family protein): enables, IDA PMID:39209849
- AT4G22120 (ERD (early-responsive to dehydration stress) family protein): enables, IDA PMID:30382938; IDA PMID:38570680; IDA PMID:38592763
- ERD4 (Early-responsive to dehydration stress protein (ERD4)): enables, IDA PMID:38570680; IDA PMID:38592763
- HYP1 (hypothetical protein 1): enables, IDA PMID:30382938
- MSL10 (mechanosensitive channel of small conductance-like 10): enables, IMP PMID:18485707; IDA PMID:23112188; IBA; IEA
- MSL9 (mechanosensitive channel of small conductance-like 9): enables, IMP PMID:18485707; IBA; IEA

Genes annotated directly: enables, IBA; IEA (4):
AT2G17000 MSL4 MSL5 MSL6
